Transcription factor: ZNF367 (zinc finger protein 367)
Species: Homo sapiens
Database: ChEA3 tissue library, lung
Content: genes co-expressed with the factor in samples of this tissue

Co-expressed genes (300):
SSX2IP, CENPU, DCLRE1A, RPA1, TMEM106C, BARD1, DNAJC9, ITGB3BP, PRUNE1, KIF2A, ZNF185, GNAZ, ELOVL7, XK, MED12L, MFAP3L, VAMP7, PRTFDC1, CXCR2P1, TCF19, PGRMC1, KIF24, DIMT1, TLK1, POLR3G,
EGF, AGBL5, CHAF1A, LRRC8D, PLEKHA8P1, TUBB1, P2RY12, HBQ1, MORC1, PRKAR2B, KIF15, RGS18, RP11-578F21.9, CDYL, GP1BA, AKAP19, RP3-370M22.8, GLYATL1P2, E2F1, GLYATL1P1, MSANTD3, H2BC12, NT5M, UBL4A, MCM2,
MPIG6B, ITGB3, RRM2P3, USP1, H2BC21, GFI1B, PPBPP2, ASF1B, MPL, MTRF1L, CCDC175, DAPP1, CALM3, SH3BGRL2, RP11-142C4.5, OPA1, TXNL4B, PRIMPOL, RSPH14, HEMGN, DNM3, PLK4, AC006116.27, PF4, ANK1,
RP11-1180F24.1, NAP1L1, TRIM58, RP11-550F7.1, RP11-673C5.1, OSBP2, SLFN14, MMD, TMCC2, AL356053.1, CDC25A, GRB14, KIF20B, ALOX12, AVPR1A, MACIR, CMTM5, MEPCE, TMEM185A, MASTL, ZNF271P, STON2, UIMC1, DYTN, GASK1A,
MIR1199, CDC14B, H2BC9, PVALB, KIF28P, ANKRD55, SVIP, SENP1, NUSAP1, AC007906.1, GP5, AP000705.8, RUFY1, MIGA2, DHFR, TNNC2, MLH3, CCDC18, EFHC2, MTPN, BEND2, THEM5, MSANTD3-TMEFF1, IPO11, SH3TC2,
ITGA2B, RP11-142C4.4, RGS6, CEP20, CHRNA2, C18orf54, MCM6, FOXM1, RGS10, CAAP1, AC093616.4, STMP1, PTP4A2P2, CHD1L, MAP3K7CL, PGBD4P1, GNG8, TSPAN33, CPNE5, RAB6B, PRC1, FRMD3, MGME1, PCP2, LIMS1,
NFE2, DDX11L2, ENKUR, CCT6A2P, CDH20, DMTN, EIF2AK1, POLE3, GIPC3, PIP4P2, DDX11L1, MAX, SELP, SMC2, GUCY1B1, RBPMS2, NCKIPSD, PXT1, SLBP, ACRBP, OR2B6, SNCA, TTK, METTL21EP, XPNPEP1,
SCLT1, NT5C3A, OST4, RAB4A, TTC33, CDK5RAP2, ZFAND1, E2F6P4, PIP4K2A, GPR55, DTL, MCM4, MYBL2, CLEC1B, CTC-435M10.3, GP6, MINDY1, CABP5, NCAPG, GMPR, TRAPPC1, KIF11, CEP55, TAL1, GATA1,
SKA2, TRIM40, NAT8B, LAMP5, CFAP161, RP11-798K23.5, LY6G6E, RNF11, DDX11L16, CNST, GSTA6P, TMEM40, SCGB1C1, CDC45, SUV39H1, PF4V1, SCGB1C2, RDH11, ACCSL, WDR44, HMMR, KNL1, VCL, GLYATL1, SLC35G1,
LMNB2, NDUFAF4P3, PLA2G12A, GRAP2, RNF208, P2RX1, OR2W3, PYCR2, CDK2, TMPO, DNA2, SPX, TSPAN2, SWI5, NCBP2L, TACC3, SMIM5, VN1R110P, STIL, KIF23, TPT1P4, CCT6A3P, LY6G6F, LYPLAL1, LIN54,
ASAP2, RRM1, MARCHF2, H2BC12L, AQP10, TRBV7-5, NXT2, SNN, RP1-34B20.4, NUDT21, ARL15, PTGS1, ZNF542P, TREML1, GNG11, MFSD2B, H2AC6, MTFR1L, ZCCHC17, ZWINT, LIPC, FEN1, LSM1, CKAP2, KIF20A,
DEK, PPBP, RMI1, SEPTIN5, GAS2L1, NCAPD2, WHAMMP2, PRKAR1B, LGALS12, CCNA2, COPS3, CENPE, DDX11L9, ANKDD1B, MKI67, NUTF2, NSD2, XXBAC-BPG32J3.20, BRD3, WRNIP1, CAVIN2, RAB37, PLAAT1, OR2B2, MTRNR2L7
